Organism: Homo sapiens
Source: Gene Ontology annotations
Aspect: biological process
Evidence codes: IBA biological aspect of ancestor; IDA direct assay; IEA electronic annotation; ISS sequence or structural similarity; NAS non-traceable author statement; TAS traceable author statement

Genes annotated directly (13):
- MYH4 (myosin heavy chain 4): involved in, NAS PMID:10388558
- MYL1 (myosin light chain 1): involved in, NAS PMID:10722873
- MYH3 (myosin heavy chain 3): involved in, NAS PMID:1691980
- MYL2 (myosin light chain 2): involved in, NAS PMID:10722873
- MYO1B (myosin IB): involved in, ISS; IBA
- MYO7A (myosin VIIA): involved in, IDA PMID:21687988; IBA; IEA
- MYO6 (myosin VI): involved in, NAS PMID:10519557; ISS; IBA
- ACTC1 (actin alpha cardiac muscle 1): involved in, IDA PMID:16611632
- MYO5A (myosin VA): involved in, NAS PMID:10448864; IEA
- MYH10 (myosin heavy chain 10): acts upstream of or within, IDA PMID:15845534
- MYO9B (myosin IXB): involved in, IDA PMID:11901422; IDA PMID:16338935; TAS PMID:8907710; IDA PMID:9490638; 2 more
- MYH9 (myosin heavy chain 9): acts upstream of or within, IDA PMID:15845534 | involved in, IDA PMID:12237319
- MYH1 (myosin heavy chain 1): involved in, NAS PMID:10722873

Genes annotated directly: involved in, IBA (7):
MYO1A MYO1C MYO1D MYO1G MYO1H MYO7B WIPF1

Complexes and other annotated entities (1):
- Myosin class II complex, MYL1-MYL2-MYH1 variant: involved in, NAS PMID:10722873

Further genes annotated to more specific terms (78):
ACTN4 ANK2 ATP1A1 CACNA1C CACNA1D CACNA1G CACNA2D1 CACNB2 CAMK2D CAV3 CCDC88C DLG1 EMP2 EPDR1 FGF12 FNBP1L GJA1 GJC1 GPD1L GSN KCNA5 KCND3 KCNE1 KCNE2 KCNE3
KCNE4 KCNE5 KCNH2 KCNJ2 KCNJ3 KCNJ5 KCNJ8 KCNN2 KCNQ1 LIMCH1 LUZP1 MYH2 MYH6 MYH7 MYH8 MYL11 MYL6 MYL6B MYO19 NEDD4L PARVA PDPN PIK3CA PKP2 QKI
RYR2 SCN10A SCN11A SCN1A SCN1B SCN2A SCN2B SCN3A SCN3B SCN4A SCN4B SCN5A SCN7A SCN8A SCN9A SHTN1 SLC9A1 SNTA1 SUN2 SYNE2 TCAP TNNC1 TNNI3 TNNT2 TPM1
TTN VIL1 WASL

GO term: actin filament-based movement
Movement of organelles or other particles along actin filaments, or sliding of actin filaments past each other, mediated by motor proteins.
Identifier: GO:0030048
Parent terms: is a actin filament-based process
Child terms with annotated genes: vesicle transport along actin filament (4); nuclear migration along microfilament (2); mitochondrion migration along actin filament (1); actin-mediated cell contraction (76)
